inositol-1,4,5-trisphosphate 5-phosphatase activity
Drosophila melanogaster, Gene Ontology annotations

Catalysis of the reaction: 1D-myo-inositol 1,4,5-trisphosphate + H2O = 1D-myo-inositol 1,4-bisphosphate + phosphate.

Identifier: GO:0052658
Parent terms: is a inositol-polyphosphate 5-phosphatase activity
Aspect: molecular function
Evidence codes: IBA biological aspect of ancestor

Genes annotated directly (1):
- Synj (Synaptojanin): enables, IBA
